# phosphatidylinositol 3-kinase complex

Organism: Homo sapiens
Source: miEAA, miRPathDB GO Cellular component mature

microRNAs (3):
hsa-miR-199a-5p, hsa-miR-126-3p, hsa-miR-29b-3p
